Organism: Macaca mulatta
Source: Gene Ontology annotations
Aspect: biological process
Evidence codes: IBA biological aspect of ancestor; IEA electronic annotation

Genes annotated directly (1):
- METTL18 (methyltransferase 18, RPL3 N3(tau)-histidine): involved in, IBA; IEA

Genes annotated directly: involved in, IEA (24):
- AIRE (autoimmune regulator)
- NOLC1 (nucleolar and coiled-body phosphoprotein 1)
- ALKBH5 (alkB homolog 5, RNA demethylase)
- NANOS1 (nanos C2HC-type zinc finger 1)
- CPEB2 (cytoplasmic polyadenylation element binding protein 2)
- FOXO3 (forkhead box O3)
- TCOF1 (treacle ribosome biogenesis factor 1)
- NANOS2 (nanos C2HC-type zinc finger 2)
- GEMIN5 (gem nuclear organelle associated protein 5)
- RACK1 (receptor for activated C kinase 1)
- EIF2A
- MAPKAPK5 (MAPK activated protein kinase 5)
- NANOS3 (nanos C2HC-type zinc finger 3)
- CPEB1 (cytoplasmic polyadenylation element binding protein 1)
- NAT10 (N-acetyltransferase 10)
- BOLL (boule homolog, RNA binding protein)
- FXR2 (FMR1 autosomal homolog 2)
- DDX25 (DEAD-box helicase 25)
- DUS3L (dihydrouridine synthase 3 like)
- FMR1 (Fragile X messenger ribonucleoprotein 1)
- EIF4E
- FXR1 (FMR1 autosomal homolog 1)
- CPEB3 (cytoplasmic polyadenylation element binding protein 3)
- CPEB4 (cytoplasmic polyadenylation element binding protein 4)

Genes annotated directly: involved in, IBA (10):
MRPL1, DAZAP1, MSI2, QTMAN, GCN1, MRPL4, A0A1D5QBC4, CYFIP1, MSI1, PUM3

Further genes annotated to more specific terms (213):
A0A1D5QQN2, A0A1D5R0P1, A0A1D5R7M5, A0A1D5R9V0, A0A1D5RGM0, A0A5F7ZAL9, A0A5F7ZVA9, AARS1, ACO1, AGO1, AGO2, AGO3, AGO4, AJUBA, AKT2, ALKBH1, ALKBH3, ANG, BCL3, BTG2, BZW1, BZW2, C8H8orf88, CALR, CAPRIN1,
CNBP, CNOT1, CSDE1, DAP, DAPK1, DAPL1, DAZL, DDX3X, DDX6, DHX29, DHX36, DHX57, DHX9, DNAJC3, EEF2, EEF2K, EEFSEC, EIF2AK1, EIF2AK2, EIF2AK3, EIF2AK4, EIF2B1, EIF2B2, EIF2B3, EIF2B4,
EIF2B5, EIF2S1, EIF3B, EIF3E, EIF3J, EIF3K, EIF4A1, EIF4A3, EIF4E2, EIF4EBP1, EIF4EBP2, EIF4EBP3, EIF4ENIF1, EIF4G1, EIF4G2, EIF4G3, EIF5, EIF5A2, EIF5B, EIF6, ENC1, EPRS1, ERBB2, FASTKD3, GAPDH,
GIGYF1, GIGYF2, GRB7, GSPT1, GUF1, GZMB, HABP4, HELZ, HHEX, HNRNPD, HNRNPU, IFRD2, IGF2BP1, IGF2BP2, IGFBP5, IL6, ILF3, IMPACT, IREB2, JMJD4, KHDRBS1, KLHL25, KRT13, LARP1, LARP1B,
LARP4, LARP4B, LIMD1, LOC100271729, LOC698713, LOC698724, LRPPRC, LSM14A, MALSU1, METAP2, METTL3, METTL5, MPV17L2, MRPL13, MTG2, MTOR, NCBP1, NCBP2, NCK1, NCK2, NFAT5, NIBAN1, NMNAT2, NPM1, NSUN3,
NSUN5, NUCLEOLIN, OGFOD1, OGT, PABPC1, PAIP1, PAIP2, PAIP2B, PARP16, PATL1, PATL2, PCIF1, PINK1, PIWIL2, PKP1, PLD1, PLXNB2, POLDIP3, PPP1R15A, PRG3, PRKDC, PRMT1, PRR16, PRRC2A, PRRC2B,
PRRC2C, PUS7, PYM1, QKI, RBM24, RMND1, RNF139, RPL13A, RPL26, RPL5, RPS27L, RPS3, RPS4X, RPS6KB1, RPS6KB2, RPUSD3, RPUSD4, SAMD4A, SAMD4B, SARS1, SECISBP2, SECISBP2L, SEPSECS, SERBP1, SESN2,
SH3BGRL, SHFL, SHMT1, SHMT2, SLC6A6, SMYD5, SRP9, SYNCRIP, TACO1, TENT5B, THBS1, TIA1, TNRC6A, TOB1, TPR, TRAP1, TRIM71, TRNAU1AP, TRUB2, TYMS, UHMK1, UNK, UPF1, UPF3A, UPF3B,
UQCC2, USP16, WTIP, YTHDF1, YTHDF2, YTHDF3, ZAR1, ZAR1L, ZCCHC13, ZFP36, ZFP36L1, ZFP36L2, ZNF540

GO term: regulation of translation
Any process that modulates the frequency, rate or extent of the chemical reactions and pathways resulting in the formation of proteins by the translation of mRNA or circRNA.
Identifier: GO:0006417
Synonyms: regulation of protein anabolism; regulation of protein biosynthesis; regulation of protein formation; regulation of protein synthesis
Parent terms: is a post-transcriptional regulation of gene expression; is a regulation of protein metabolic process
Regulates: regulates translation
Child terms with annotated genes: regulation of translational initiation (66); regulation of translational elongation (9); regulation of translational termination (6); translational readthrough (6); translational attenuation (1); negative regulation of translation (103); regulation of translation in response to stress (11); positive regulation of translation (101); regulation of mitochondrial translation (17); circadian regulation of translation (1); regulation of translation at synapse (5); regulation of translation involved in cellular response to UV (1); regulation of cytoplasmic translation (36)
